Organism: Rattus norvegicus
Source: Gene Ontology annotations
Aspect: biological process
Evidence codes: IEA electronic annotation; IMP mutant phenotype; ISO sequence orthology

Genes annotated directly (1):
- Corin (corin, serine peptidase): involved in, IMP PMID:20613715; IEA; ISO

Further genes annotated to more specific terms (3):
Drd2, Edn1, Trpv1

GO term: regulation of renal sodium excretion
Any process that modulates the amount of sodium excreted in urine over a unit of time.
Identifier: GO:0035813
Parent terms: is a regulation of excretion; is a regulation of renal system process
Regulates: regulates renal sodium excretion
Child terms with annotated genes: positive regulation of renal sodium excretion (3)
